Organism: Mus musculus
Source: Mouse Genome Informatics, Mammalian Phenotype annotations of single-gene genotypes
Further genes annotated only to more specific terms: 1849

Genes whose perturbation gives this phenotype (8):
- Nkg7 (natural killer cell group 7 sequence): Nkg7<tm1.1(KOMP)Vlcg>/Nkg7<tm1.1(KOMP)Vlcg> PMID:32839608
- Mertk (MER proto-oncogene tyrosine kinase): Mertk<tm1Gkm>/Mertk<tm1Gkm> PMID:19251650
- Dclre1c (DNA cross-link repair 1C): Dclre1c<tm2.2Jpdv>/Dclre1c<tm2.2Jpdv> PMID:19692705
- Tcim (transcriptional and immune response regulator): Tcim<tm1Icle>/Tcim<tm1Icle> PMID:24937306
- Il2rb (interleukin 2 receptor, beta chain): Il2rb<tm1Mak>/Il2rb<tm1Mak> PMID:7770771
- Fads1 (fatty acid desaturase 1): Fads1<Gt(IST11525H2)Tigm>/Fads1<Gt(IST11525H2)Tigm> PMID:22534642
- Clec1b (C-type lectin domain family 1, member b): Clec1b<tm1Lex>/Clec1b<tm1Lex> PMID:20562862
- Itga4 (integrin alpha 4): Itga4<tm1Mshi>/Itga4<tm1Mshi> PMID:18809756

Phenotype: abnormal mononuclear cell morphology
any structural anomaly of a leukocyte with a single non-segmented nucleus in the mature form
Identifier: MP:0008247
Synonyms: abnormal mononuclear leucocyte morphology; abnormal mononuclear leukocyte morphology
Parent terms: is a abnormal leukocyte morphology
Child terms with annotated genes: abnormal lymphocyte morphology (1481); abnormal mononuclear phagocyte morphology (696)
